Organism: Homo sapiens
Source: MSigDB 2026.2.Hs, Human Phenotype Ontology

Members (8):
CTRC, PRSS1, SPINK1, TRPV6, CPA1, PRSS2, CASR, CFTR

Set: HP_PANCREATIC_CALCIFICATION
Pancreatic calcification. The presence of abnormal calcium deposition lesions in the pancreas. [https://orcid.org/0000-0002-0736-9199]
Exact source: HP:0005213
